# Primary Progressive Nonfluent Aphasia

Organism: Homo sapiens
Source: DisGeNET, all sources
Class: Mental or Behavioral Dysfunction

Score 0.3 or more (8):
GRN, MAPT, C9orf72, PSEN1, VCP, CHMP2B, TREM2, TMEM106B

Score 0.1 to 0.3 (1):
TBK1

Score below 0.1, mostly text-mined (12):
- TARDBP (TAR DNA binding protein)
- APOE (apolipoprotein E)
- FUS (FUS DNA/RNA binding protein)
- ARHGAP35 (Rho GTPase activating protein 35)
- HTT (huntingtin)
- IGFALS (insulin like growth factor binding protein acid labile subunit)
- LPA (lipoprotein(a))
- SERPINA1 (serpin family A member 1)
- ATXN1 (ataxin 1)
- ATXN2 (ataxin 2)
- SOD1 (superoxide dismutase 1)
- TOMM40 (translocase of outer mitochondrial membrane 40)

UMLS: C0751706
